# Exercise-induced lactic acidemia

Organism: Homo sapiens
Source: Human Phenotype Ontology gene annotations

A form of lactic acidemia that occurs following exercise or exertion.

Genes with this phenotype in their diseases (1):
- AGK (acylglycerol kinase): Sengers syndrome (OMIM:212350)

Identifier: HP:0004901
Synonyms: Exercise-induced lactic acidosis
Parent terms: is a Lactic acidosis
